Organism: Mus musculus
Source: Gene Ontology annotations
Aspect: cellular component
Evidence codes: IDA direct assay; IEA electronic annotation; ISS sequence or structural similarity

Genes annotated directly (3):
- Eef1d: part of, IEA
- Eef1a2: part of, IDA PMID:9588196
- Eef1b2: part of, IEA; ISS PMID:11100270

GO term: eukaryotic translation elongation factor 1 complex
A multisubunit nucleotide exchange complex that binds GTP and aminoacyl-tRNAs, and catalyzes their codon-dependent placement at the A-site of the ribosome. In humans, the complex is composed of four subunits, alpha, beta, delta and gamma.
Identifier: GO:0005853
Parent terms: is a protein-containing complex; part of cytoplasm
